MCAS
Homo sapiens, Harmonizome dataset CCLE Cell Line Gene Expression Profiles

cell line derived from ovary (Cancer Cell Line Encyclopedia)

Set type: cell line
Association: gene-cell line associations by differential expression of gene across cell lines
Measurement: gene expression by microarray

High expression (185):
C6orf15 KRT19P2 DNAAF6 PADI1 PSORS1C1 DNAJB12 CSTL1 GLRX3 TRIM29 SAV1 SEMA3A TRAV34 LINC01565 HS3ST1 OR5P3 TAS2R9 PRSS1 NABP1 PPIF LETM2 CHST4 XPNPEP1 MAGI2 RFC2 OR51B4
ADGRF1 MRPL43 OR51B5 CTBP2 NT5DC4 ITPKA TUBGCP2 PEG10 TRPC7 NKAIN3 PRSS3 DUSP5 LOC100505782 FLJ32955 RNMT GABRR3 ATE1 SLC25A22 PHACTR3 PORCN NSAP11 MIP SLC4A11 MTARC2 CFLAR-AS1
C10orf55 LINC01553 NLRP10 LRRC42 AFAP1-AS1 ANKRD1 ECHS1 DNAH11 HBEGF DYSF CUTC SFTA1P CSF2RA PRMT5 GOLGA6L2 ST6GALNAC5 ZC3H11D TGM4 SLC12A7 ZSCAN12P1 CDK7 GPRC5B ARHGEF26 RFPL2 OR51B2
WFIKKN1 NHLRC2 LMOD3 SMC3 CXCL5 TGM6 HBE1 PPP2R2D P2RY13 RGS7 MPC1 LHFPL5 EXOSC1 PTPN2 DKFZP434J0226 ABHD11 BTF3P11 ZNF655 GPHB5 LRRN4 BTRC SPATA31F1 PDP1 HMGA1 BCCIP
IL36A NEURL3 PRSS3P2 ECD DAP MUC5AC TOP3B RIPOR3 DNAJC21 NT5C TMEM171 ZNF33B DOCK9 ELOVL6 IRAK2 DNAH12 HNRNPF POLB NR3C2 IGHV2-5 GREB1L NF2 LOC100129098 ADORA2B MYL2
TRAV13-2 RASSF7 LMO7 NTHL1 ZIM3 CIB4 DVL1 PTPN12 FTSJ1 SMNDC1 WNT7B MRPS16 ANO1 ADRA1A TIMM23 ACTL7A KRT6B GJB5 PSMG2 UCA1 SPTBN5 LOC339298 GTF2F2 H1-3 KNDC1
VPS26A MCMBP TNFSF18 IFT25 SCGB1D1 GMPPB NLRP13 STX1A CTRC CSN1S1 OR2H1 LINC00310 SEC24C RPP30 FAM181A-AS1 KLK11 CLDN4 CSF2 ZNF511 HLA-F-AS1 DMRTA1 ZBED2 TRAV9-2 LOC100130992 CELA2A
VSIG1 CRACDL TFAM AADAC IL33R FOXN1 WDR97 LOC286083 PROK1 PCBD2

Low expression (121):
CCDC126, MACO1, CEP68, ELMO2, ANKDD1A, SLC35A1, TMX4, GNPTAB, ERC1, LOC100507443, TNKS, LINC00339, DYRK2, SLC26A10P, PRSS21, MTMR9, HECTD4, RNF103, CH25H, DCST1, HERC1, BEX3, CERCAM, SNORD8, ZNF136,
LONRF1, TSPEAR-AS2, PIK3R1, FAM90A1, SOS1, LOC100287015, LOC100422737, ZNF250, RNF216, PAPSS1, GID4, ERICH1, MEP1A, ZNF383, TUBGCP5, TRIQK, ZNF567, TUBA1A, NRG3, USF1, NCOA6, KLF13, ZNF875, EVL, LOC100506679,
ZNF44, KIDINS220, S100G, ADAM2, ICMT-DT, ZNF805, MTR, LINC01587, NTNG2, ADH1C, ASB12, CRMA, ZNF775, MAN2A2, SCAPER, AK9, OR4N4, FAM13A-AS1, ASAP3, FAM182B, KANK1, TDRD7, ARHGEF9, PDLIM3, CHST12,
IFNAR2, AAMDC, SRPK2, GAMT, TERB1, KIAA0825, TCEAL7, CYP4F2, UBA6, RFX7, ATP11C, LRRC3, FAM219A, LOC339352, LNX1, SESN1, TEPSIN, CD40LG, FAM99B, GSTA4, SLX4, CLEC2L, NRG2, ZNF680, MYBPC3,
LOC388780, INHBC, TRAPPC10, IL10RB, P4HA3, LDHB, INPP5E, LINC00294, MANEA, KANSL1-AS1, OR8B2, GBX2, BTG4, ERI1, LOC100130452, KATNAL1, MPP1, RP2, GARRE1, CAMSAP1, CILK1
